hatching gland development
Xenopus laevis, Gene Ontology annotations

The process whose specific outcome is the progression of the hatching gland over time, from its formation to the mature structure. The cells of the hatching gland contain enzymes responsible for solubilization of the egg chorion, facilitating the hatching process.

Identifier: GO:0048785
Parent terms: is a gland development
Aspect: biological process
Evidence codes: IEA electronic annotation; IMP mutant phenotype

Genes annotated directly (4):
- pax7.S (paired box 7 S homeolog): acts upstream of or within, IEA
- pax3.S (paired box 3 S homeolog): acts upstream of or within, IMP PMID:17409353; IEA
- pax7.L (paired box 7 L homeolog): acts upstream of or within, IEA
- pax3.L (paired box 3 L homeolog): acts upstream of or within, IMP PMID:17409353; IEA
